GO term: receptor tyrosine kinase-like orphan receptor binding
Species: Bos taurus
Database: Gene Ontology annotations
Description: Binding to a receptor tyrosine kinase-like orphan receptor (Ror).
Identifier: GO:0005115
Parent terms: is a signaling receptor binding
Aspect: molecular function
Evidence codes: IEA electronic annotation; ISS sequence or structural similarity

Genes annotated directly (1):
- WNT5A (Wnt family member 5A): enables, ISS; IEA
